Organism: Drosophila melanogaster
Source: FlyEnrichr library GO Biological Process 2018
Set type: genes annotated to a Gene Ontology biological process

Genes (21):
- CG1271 (uncharacterized protein)
- CG14721 (uncharacterized protein)
- CG15343 (uncharacterized protein)
- CG31473 (uncharacterized protein)
- CG8298 (uncharacterized protein)
- cin (cinnamon)
- Fitm (Fat storage inducing transmembrane protein)
- Gk1 (Glycerol kinase 1)
- Gk2 (Glycerol kinase 2)
- Gnpat (Glyceronephosphate O-acyltransferase)
- IP3K2 (Inositol 1,4,5-triphosphate kinase 2)
- Ipk1 (Inositol phosphate kinase 1)
- Ipk2 (Inositol phosphate kinase 2)
- l(1)G0196 (lethal (1) G0196)
- LPCAT (Lysophosphatidylcholine acyltransferase)
- mal (maroon-like)
- mino (minotaur)
- Mocs1 (Molybdenum cofactor synthesis 1)
- norpA (no receptor potential A)
- sgll (sugarlethal)
- Uba4 (Ubiquitin-like activating enzyme 4)

Set: organophosphate biosynthetic process (GO:0090407)
